# adenine salvage

Organism: Caenorhabditis elegans
Source: Gene Ontology annotations
Aspect: biological process
Evidence codes: IBA biological aspect of ancestor; IEA electronic annotation

Any process that generates adenine, 6-aminopurine, from derivatives of it without de novo synthesis.

Genes annotated directly (1):
- aprt-1 (Adenine phosphoribosyltransferase): involved in, IEA; IBA

Identifier: GO:0006168
Synonyms: adenine salvage pathway
Parent terms: is a purine nucleobase salvage; is a adenine biosynthetic process
